# dense core vesicle exocytosis variant

Organism: Caenorhabditis elegans
Source: WormBase phenotype annotations

Variations in the process of secretion of a class of membrane-bound vesicles found inside neurons, gland cells, and some epithelial cells in which the central core appears darkly stained when viewed in thin section by electron microscopy, compared to control. Exocytosis occurs via the fusion of the vesicle with the plasma membrane of a cell (Wormatlas).

Genes whose perturbation gives this phenotype (2):
- unc-31 (Calcium-dependent secretion activator): (allele) WBPaper00030754; (allele) WBPaper00045372
- aak-2 (5'-AMP-activated protein kinase catalytic subunit alpha-2): (allele) WBPaper00045372

Identifier: WBPhenotype:0001513
Parent terms: is a exocytosis variant
